Subungual hyperkeratotic fragments
Homo sapiens, Human Phenotype Ontology gene annotations

Identifier: HP:0008410
Parent terms: is a Hyperkeratosis; is a Abnormal subungual morphology

Genes with this phenotype in their diseases (1):
- ATP2A2 (ATPase sarcoplasmic/endoplasmic reticulum Ca2+ transporting 2): Darier disease (ORPHA:218, very frequent); Darier disease (OMIM:124200)
